Organism: Mus musculus
Source: TransmiR v3, ChIP-seq

Level 1: binding at a predicted promoter (90):
mmu-mir-101a mmu-mir-101c mmu-mir-12180 mmu-mir-12188 mmu-mir-12192 mmu-mir-12197 mmu-mir-124-1 mmu-mir-124-3 mmu-mir-1249 mmu-mir-129b mmu-mir-132 mmu-mir-135b mmu-mir-137 mmu-mir-139 mmu-mir-1843a mmu-mir-185 mmu-mir-1893 mmu-mir-1898 mmu-mir-1900 mmu-mir-1932 mmu-mir-1934 mmu-mir-1938 mmu-mir-1942 mmu-mir-1945 mmu-mir-1946b
mmu-mir-1956 mmu-mir-1964 mmu-mir-1970b mmu-mir-1982 mmu-mir-199a-1 mmu-mir-203b mmu-mir-204 mmu-mir-212 mmu-mir-21a mmu-mir-23b mmu-mir-24-1 mmu-mir-26a-2 mmu-mir-26b mmu-mir-27b mmu-mir-3078 mmu-mir-3083b mmu-mir-3086 mmu-mir-3089 mmu-mir-3092 mmu-mir-3104 mmu-mir-330 mmu-mir-346 mmu-mir-486a mmu-mir-5104b mmu-mir-5119
mmu-mir-5125 mmu-mir-5126 mmu-mir-5128 mmu-mir-546 mmu-mir-5615-1 mmu-mir-5624 mmu-mir-5627 mmu-mir-6236 mmu-mir-6368 mmu-mir-6402 mmu-mir-688 mmu-mir-6901 mmu-mir-691 mmu-mir-6926 mmu-mir-6928 mmu-mir-6939 mmu-mir-6943 mmu-mir-6977 mmu-mir-7002 mmu-mir-702 mmu-mir-7039 mmu-mir-7044 mmu-mir-7047 mmu-mir-7048 mmu-mir-7066
mmu-mir-707 mmu-mir-7071 mmu-mir-7080 mmu-mir-7085 mmu-mir-7226 mmu-mir-7227 mmu-mir-7235 mmu-mir-760 mmu-mir-7655 mmu-mir-7a-2 mmu-mir-8091 mmu-mir-8109 mmu-mir-8114 mmu-mir-9-3 mmu-mir-9b-2

Level 2: binding at a promoter supported by high-throughput data (223):
mmu-let-7a-1, mmu-let-7d, mmu-let-7f-1, mmu-let-7f-2, mmu-mir-103-1, mmu-mir-103-2, mmu-mir-1306, mmu-mir-140, mmu-mir-147, mmu-mir-151, mmu-mir-153, mmu-mir-15b, mmu-mir-16-2, mmu-mir-181a-1, mmu-mir-181b-1, mmu-mir-1839, mmu-mir-1843b, mmu-mir-186, mmu-mir-1929, mmu-mir-1933, mmu-mir-1949, mmu-mir-1955, mmu-mir-1958, mmu-mir-1960, mmu-mir-1b,
mmu-mir-203, mmu-mir-207, mmu-mir-2139, mmu-mir-22, mmu-mir-297a-2, mmu-mir-297a-3, mmu-mir-297a-4, mmu-mir-297b, mmu-mir-297c, mmu-mir-3061, mmu-mir-3062, mmu-mir-3064, mmu-mir-3066, mmu-mir-3069, mmu-mir-3076, mmu-mir-3077, mmu-mir-3084-1, mmu-mir-3084-2, mmu-mir-3091, mmu-mir-3094, mmu-mir-30a, mmu-mir-30c-1, mmu-mir-30c-2, mmu-mir-30e, mmu-mir-3101,
mmu-mir-3112, mmu-mir-3113, mmu-mir-33, mmu-mir-339, mmu-mir-3473d, mmu-mir-3473g, mmu-mir-3474, mmu-mir-3535, mmu-mir-3569, mmu-mir-3572, mmu-mir-3618, mmu-mir-3967, mmu-mir-423, mmu-mir-466a, mmu-mir-466b-1, mmu-mir-466b-2, mmu-mir-466b-3, mmu-mir-466b-4, mmu-mir-466b-5, mmu-mir-466b-6, mmu-mir-466b-7, mmu-mir-466b-8, mmu-mir-466c-1, mmu-mir-466c-2, mmu-mir-466c-3,
mmu-mir-466d, mmu-mir-466e, mmu-mir-466f-1, mmu-mir-466f-2, mmu-mir-466f-3, mmu-mir-466g, mmu-mir-466h, mmu-mir-466l, mmu-mir-466m, mmu-mir-466n, mmu-mir-466o, mmu-mir-466p, mmu-mir-467a-1, mmu-mir-467a-10, mmu-mir-467a-2, mmu-mir-467a-3, mmu-mir-467a-4, mmu-mir-467a-5, mmu-mir-467a-6, mmu-mir-467a-7, mmu-mir-467a-8, mmu-mir-467a-9, mmu-mir-467b, mmu-mir-467c, mmu-mir-467d,
mmu-mir-467e, mmu-mir-491, mmu-mir-5098, mmu-mir-5106, mmu-mir-5116, mmu-mir-5122, mmu-mir-5123, mmu-mir-5133, mmu-mir-5617, mmu-mir-5619, mmu-mir-6345, mmu-mir-6371, mmu-mir-6418, mmu-mir-6541, mmu-mir-664, mmu-mir-669a-1, mmu-mir-669a-10, mmu-mir-669a-11, mmu-mir-669a-12, mmu-mir-669a-2, mmu-mir-669a-3, mmu-mir-669a-4, mmu-mir-669a-5, mmu-mir-669a-6, mmu-mir-669a-7,
mmu-mir-669a-8, mmu-mir-669a-9, mmu-mir-669b, mmu-mir-669c, mmu-mir-669d, mmu-mir-669d-2, mmu-mir-669e, mmu-mir-669f, mmu-mir-669g, mmu-mir-669h, mmu-mir-669i, mmu-mir-669j, mmu-mir-669k, mmu-mir-669l, mmu-mir-669m-1, mmu-mir-669m-2, mmu-mir-669o, mmu-mir-669p-1, mmu-mir-669p-2, mmu-mir-6769b, mmu-mir-677, mmu-mir-687, mmu-mir-6898, mmu-mir-6899, mmu-mir-690,
mmu-mir-6900, mmu-mir-6902, mmu-mir-6905, mmu-mir-6908, mmu-mir-6913, mmu-mir-6918, mmu-mir-6920, mmu-mir-6921, mmu-mir-6922, mmu-mir-6925, mmu-mir-693, mmu-mir-6936, mmu-mir-6946, mmu-mir-6952, mmu-mir-6955, mmu-mir-6960, mmu-mir-6967-1, mmu-mir-6967-2, mmu-mir-6970, mmu-mir-6971, mmu-mir-6975, mmu-mir-6979, mmu-mir-6986, mmu-mir-6993, mmu-mir-6994,
mmu-mir-6997, mmu-mir-6998, mmu-mir-7000, mmu-mir-7006, mmu-mir-7017, mmu-mir-7020, mmu-mir-7026, mmu-mir-7033, mmu-mir-7036a, mmu-mir-7036b, mmu-mir-704, mmu-mir-7042, mmu-mir-7052, mmu-mir-706, mmu-mir-7063, mmu-mir-7065, mmu-mir-7067, mmu-mir-7082, mmu-mir-709, mmu-mir-7090, mmu-mir-719, mmu-mir-7237, mmu-mir-744, mmu-mir-761, mmu-mir-7647,
mmu-mir-7648, mmu-mir-7650, mmu-mir-7652, mmu-mir-7654, mmu-mir-7663, mmu-mir-7665, mmu-mir-7666, mmu-mir-7669, mmu-mir-7670, mmu-mir-7674, mmu-mir-7675, mmu-mir-7682, mmu-mir-7a-1, mmu-mir-7b, mmu-mir-8092, mmu-mir-8094, mmu-mir-8098, mmu-mir-8108, mmu-mir-8112, mmu-mir-872, mmu-mir-877, mmu-mir-9-2, mmu-mir-98

Transcription factor: Rest (RE1-silencing transcription factor)
